Myricitrin
Homo sapiens, Probes & Drugs

Targets (15):
- ALDH1A1 (aldehyde dehydrogenase 1 family member A1): biochemical pActivity 4.6
- FBXO3 (F-box protein 3): biochemical pActivity 5.05
- FFP: biochemical pActivity 4.38
- GAA (alpha glucosidase): biochemical pActivity 5.5
- KDM4E (lysine demethylase 4E): biochemical pActivity 5.65
- MAPT (microtubule associated protein tau): biochemical pActivity 4.8
- MEX-5: biochemical pActivity 4.85
- MPI (mannose phosphate isomerase): biochemical pActivity 4.51
- NAMPT (nicotinamide phosphoribosyltransferase): biochemical pActivity 5.21
- P4HB (prolyl 4-hydroxylase subunit beta): biochemical pActivity 5.01
- POLB (DNA polymerase beta): biochemical pActivity 5.0
- POS-1: biochemical pActivity 4.8
- RECQL (RecQ like helicase): biochemical pActivity 4.55
- SLCO2B1 (solute carrier organic anion transporter family member 2B1): cellular pActivity 4.34
- TDP1 (tyrosyl-DNA phosphodiesterase 1): biochemical pActivity 6.05
